# coenzyme A catabolic process

Organism: Candida albicans SC5314
Source: Gene Ontology annotations
Aspect: biological process
Evidence codes: IBA biological aspect of ancestor

The chemical reactions and pathways resulting in the breakdown of coenzyme A, 3'-phosphoadenosine-(5')diphospho(4')pantatheine, an acyl carrier in many acylation and acyl-transfer reactions in which the intermediate is a thiol ester.

Genes annotated directly (1):
- PCD1 (8-oxo-dGTP diphosphatase): involved in, IBA

Identifier: GO:0015938
Synonyms: CoA catabolism; coenzyme A breakdown; coenzyme A catabolism; coenzyme A degradation
Parent terms: is a coenzyme A metabolic process; is a sulfur compound catabolic process; is a purine-containing compound catabolic process; is a nucleoside phosphate catabolic process
